Organism: Homo sapiens
Source: DSigDB
Evidence: text mining of abstracts

Genes named with it (3):
- HEBP1 (heme binding protein 1): PMID 24623127, 22249489, 22769044, 22267202, 22267202, 23927662
- IFNB1 (interferon beta 1): PMID 24217187, 24731948, 24707333, 24102425, 24485135
- MTR (5-methyltetrahydrofolate-homocysteine methyltransferase): PMID 24733171, 25045248, 23946617, 24259625, 24623127, 24116890

Compound: Dimethyl fumarate
